Organism: Mus musculus
Source: miEAA, NPInter mature

microRNAs (1):
- mmu-miR-6240

microRNA set: Zbtb8a
